Organism: Drosophila melanogaster
Source: Gene Ontology annotations
Aspect: biological process
Evidence codes: IMP mutant phenotype

Genes annotated directly (1):
- Apc (APC-like): involved in, IMP PMID:21880894

GO term: regulation of axo-dendritic protein transport
Any process that modulates the frequency, rate or extent of axo-dendritic protein transport.
Identifier: GO:1905126
Parent terms: is a regulation of intracellular protein transport; is a regulation of microtubule-based movement
Regulates: regulates axo-dendritic protein transport
